# PCP/CE pathway

Organism: Homo sapiens
Source: Harmonizome dataset Reactome Pathways 2024
Set type: pathway
Association: protein-pathway associations from curated pathways
Measurement: association by literature curation

Genes (79):
ADRM1, AP2A1, AP2A2, AP2B1, AP2M1, AP2S1, ARRB2, CLTA, CLTB, CLTC, DAAM1, DVL1, DVL2, DVL3, FZD1, FZD2, FZD3, FZD4, FZD5, FZD6, FZD7, FZD8, PARD6A, PFN1, PRICKLE1,
PRKCA, PRKCB, PRKCG, PSMA1, PSMA2, PSMA3, PSMA4, PSMA5, PSMA6, PSMA7, PSMB1, PSMB2, PSMB3, PSMB4, PSMB5, PSMB6, PSMB7, PSMC1, PSMC2, PSMC3, PSMC4, PSMC5, PSMC6, PSMD1, PSMD11,
PSMD12, PSMD13, PSMD14, PSMD2, PSMD3, PSMD6, PSMD7, PSMD8, RAC1, RAC2, RAC3, RHOA, ROR1, ROR2, RPS27A, RYK, SCRIB, SEM1, SMURF1, SMURF2, UBA52, UBB, UBC, VANGL2, WNT1,
WNT11, WNT4, WNT5A, WNT5B

Link: https://reactome.org/PathwayBrowser/#/R-HSA-4086400
